Organism: Mus musculus
Source: miEAA, miRTarBase mature

microRNAs (5):
mmu-miR-381-3p mmu-miR-467f mmu-miR-539-3p mmu-miR-669b-5p mmu-miR-669m-3p

microRNA set: Mttp
